negative regulation of complement activation, alternative pathway
Mus musculus, Gene Ontology annotations

Any process that stops, prevents, or reduces the frequency, rate or extent of complement activation by the alternative pathway.

Identifier: GO:0045957
Synonyms: down regulation of complement activation, alternative pathway; down-regulation of complement activation, alternative pathway; downregulation of complement activation, alternative pathway; negative regulation of complement cascade, alternative pathway
Parent terms: is a regulation of complement activation, alternative pathway; is a negative regulation of innate immune response; is a negative regulation of complement activation
Regulates: negatively regulates complement activation, alternative pathway
Aspect: biological process
Evidence codes: IBA biological aspect of ancestor; ISO sequence orthology

Genes annotated directly (2):
- Susd4 (sushi domain containing 4): involved in, ISO
- Vsig4 (V-set and immunoglobulin domain containing 4): involved in, IBA; ISO
